Transcription factor: DOT1L (DOT1 like histone lysine methyltransferase)
Species: Homo sapiens
Database: ChEA3 tissue library, hematopoietic
Content: genes co-expressed with the factor in samples of this tissue

Co-expressed genes (300):
PRRC2A, PRR12, SCRIB, HNRNPL, INTS1, SBF1, HNRNPUL1, CIC, SCAF1, MAZ, ANAPC2, TMEM259, DCAF15, SF3A2, KMT2D, REXO1, KHSRP, MTA1, ATXN2L, PTBP1, NCOR2, CSNK1G2, PPP6R1, U2AF2, PCNX3,
NDOR1, SRRM2, NEURL4, TELO2, KDM5C, ERF, ABHD17A, NELFB, BAG6, KLF16, FBXL19, SBNO2, INPPL1, ILF3, PFKL, ZNF598, GRK2, HCFC1, DAZAP1, ZNF865, RP11-958N24.1, DNM2, LMNB2, NOP53, EEF2,
PPP1R9B, CEP131, CAPN15, MYH9, CNOT3, SYMPK, MTA2, PHRF1, ARHGEF2, RAPGEF1, FBRSL1, CLASRP, NACC1, FZR1, CCAR2, ESRRA, HNRNPUL2-BSCL2, ZNF316, POLR2A, TRIM28, UPF1, PPP1R12C, NUMA1, RECQL4, AP3D1,
SRCAP, CLCN7, HSF1, PKN1, GSK3A, LMNB1, ACTN4, ABHD16B, ZNF777, NUP210, H2AX, CHERP, MARK2, ARHGDIA, ATP2A3, TRAF7, SENP3, ZNF768, TTYH3, ZC3H7B, NSMF, PKD1P1, CCDC106, GRAMD4, AKT1,
SF1, CSNK1D, USF2, UBALD1, EIF4G1, SART1, CSK, SDF4, PBX2, SNRNP70, RP11-1212A22.1, ARHGAP45, HDGF, PSMD3, IRAK1, CICP14, FBRS, ZBTB12, LPCAT1, CTC-281F24.5, NOP9, LENG8, UBTF, PPAN-P2RY11, PLEKHM2,
DGKZ, PRRC2B, PIEZO1, RPS2, GNB1, SH3BP5L, ATP13A1, FUS, RALY, DDX54, POM121, CLUH, KLHL17, KCNAB2, USP19, ARHGAP33, KIFC1, SREBF1, SRRT, CHD3, ATP2A2, ATXN7L3, AKT2, CLPTM1, DDX39B,
MAPK8IP3, SREBF2, HMG20B, RAB35, HNRNPUL2, RAVER1, SUN2, HIRA, AJM1, HNRNPA0, TNRC18, ACIN1, VARS1, PRPF19, STRN4, BTBD2, SPPL2B, ARHGEF18, GJD3, EIF4H, GNB2, ARHGEF1, GANAB, ZNF646, ATAD3A,
UBE2S, BLTP2, SLC4A2, OGFR, CDH24, TTC7A, BOP1, TSC22D4, MTSS2, RASA3, RAI1, FURIN, KIFC2, CALM3, CICP16, UBE2M, TLE5, SEC16A, TCF3, ARHGAP4, MYO18A, FAM53B, LRP5, SIPA1, MEF2D,
MGAT4B, INO80E, SAFB, HMGA1, CENPB, TNK2, ARFGAP1, NOTCH1, RASGRP2, ACAP3, RBM42, BRD2, MKNK2, LEMD2, PCSK4, CPSF1, WDR5, HDAC10, KDM6B, SSBP4, DLST, SEPTIN9, KMT2B, ISY1-RAB43, P4HB,
TGFB1, ZC3H3, TP53I13, LRFN4, LRRC45, ZDHHC8, CHTF18, LTB4R2, EIF3B, TACC3, SMARCA4, GATAD2A, ZNF787, DNAJC5, LINGO3, LRCH4, CTD-2575K13.6, SUPT5H, FLNA, PTPN23, TAOK2, WASH5P, CDHR5, MAN2B1, ZNF628,
TMEM102, PCBP1, AP1B1, MYO9B, MLLT1, YKT6, ZMIZ2, HIP1R, SCYL1, TLN1, WDTC1, H1-10, ADAT3, TOMM40, DVL1, MED15, MAF1, FREY1, FOXP4, EDC4, SKI, SPINDOC, SMG5, RAB5C, CICP22,
HNRNPM, CTB-50L17.10, APH1A, DPP7, DGCR2, PARP10, EHD1, RABL6, ABCA7, CARM1, REPIN1, LMF2, FAM78A, RHOT2, LONP1, TTLL12, DHX37, TBC1D9B, SPI1, FSCN2, ATP1A1, RCC2, MIB2, PPP6R2, PRR7
